dsc-1 (Homeobox protein dsc-1)
Caenorhabditis elegans, TFLink, small- and large-scale evidence

Targets (702):
abtm-1, acin-1, aco-2, acy-1, adr-1, agl-1, agt-2, ahsa-1, aka-1, akap-17A, alg-5, algn-14, algn-5, apb-1, arf-6, arrd-4, arv-1, asb-2, asg-2, atad-3, atf-4, atf-6, atf-7, atg-16.1, athp-1,
atp-1, atp-3, atp-5, attf-2, bag-1, bath-42, bcl-7, bgal-1, bli-6, bmy-1, btbd-10, calm-1, calu-2, cap-2, cav-2, cbp-1, ccch-1, cct-7, cct-8, ccz-1, cdc-25.2, cdc-6, cdh-4, cdk-5, cdk-7,
cdk-9, cebp-1, cebp-2, ceclc-5, ced-5, ced-9, cee-1, ceh-20, ceh-38, ceh-54, cel-1, cept-1, cept-2, cest-5.1, cey-1, cfim-1, cgh-1, chaf-2, chd-7, chmp-7, cic-1, cJTB-like, clc-3, clec-53, clec-91,
clh-5, clu-1, cng-3, cnk-1, cof-2, cogc-2, cogc-3, cogc-4, col-148, col-185, col-38, col-71, col-72, col-8, copz-1, cox-10, cox-14, cox-6A, cox-6B, cpf-2, cpn-3, cpt-2, crh-1, csb-1, csn-1,
ctf-4, cul-3, cul-4, cup-14, cutl-29, cyb-1, cyc-1, cyc-2.1, cyn-1, cyn-10, cyn-3, cyn-4, cyp-33C12, dad-1, daf-19, daf-3, dagl-2, dbt-1, dcp-66, dct-8, ddp-1, dgk-3, dhhc-14, dhhc-4, dhs-1,
dhs-2, dhs-25, dlc-1, dld-1, dnc-1, dnc-2, dnj-1, dnj-10, dnj-11, dnj-13, dnj-14, dnj-19, dnj-22, dnj-29, dnj-9, dnsn-1, dpm-3, dpy-23, drr-2, eak-7, ears-2, eas-1, eat-16, edc-4, eef-1A.1,
eef-1B.1, eef-1G, eel-1, efl-1, egg-5, egl-23, egl-30, eif-2Bdelta, eif-3.B, eif-3.C, eif-3.D, eif-3.E, eif-3.I, ekl-4, ekl-6, elb-1, elpc-2, emb-1, emb-4, enpl-1, enu-3.1, epg-6, epg-7, epg-8, epg-9,
erfa-3, erh-1, exoc-7, exos-9, fath-1, fbxa-141, fbxa-90, fbxb-114, fbxb-58, fbxb-85, fbxc-53, fib-1, fipr-17, fkb-1, fkh-9, fld-1, frg-1, frpr-15, gcn-1, gcn-2, gcy-33, gfi-3, gfm-1, glb-14, glb-3,
glit-1, glr-6, gly-5, gmeb-1, gmps-1, gna-1, gob-1, gpap-1, grk-1, gst-27, gtsf-1, haf-3, hat-1, hcp-6, hda-11, hda-6, hel-1, hen-1, hex-3, hgap-2, him-17, his-1, his-3, hmg-1.2, hmgs-1,
hot-5, hpo-28, hpo-29, hpo-9, hpr-17, hpr-9, hrpf-2, hrpk-1, hrpu-1, hsp-12.6, hsp-3, hsp-60, hsp-90, hsr-9, hst-2, htz-1, hxk-2, hxk-3, hyls-1, icd-1, idhb-1, ifet-1, iff-2, ify-1, ikb-1,
ima-2, imb-3, immt-1, imp-2, impt-1, ins-14, ins-18, ins-39, ints-2, ints-4, ints-9, ipla-6, isy-1, itr-1, jmjc-1, jmjd-4, jtr-1, kars-1, kat-1, kbp-4, kel-3, kin-29, klp-11, klp-18, klu-2,
knl-3, kqt-1, kvs-3, larp-1, lcmt-1, ldp-1, lem-2, lem-4, let-630, let-858, lgc-30, lig-4, lin-28, lin-36, lin-40, lin-46, lin-66, lin-7, lin-9, lit-1, lmd-3, lmtr-3, lpd-2, lpd-3, lpd-9,
lron-10, lsm-7, lst-5, lst-6, lurp-1, maa-1, mab-5, mak-2, malt-1, mans-3, maph-9, mask-1, math-33, mcm-10, mcm-4, mcrs-1, mdf-1, mdf-2, mdt-1.2, mdt-18, mdt-19, mdt-6, mek-5, mes-2, met-1,
mev-1, mex-1, mff-2, mics-1, micu-1, mif-4, mig-14, misc-1, mls-1, mma-1, mog-3, mog-4, mpdu-1, mppb-1, mpz-5, mrck-1, mrg-1, mrpl-12, mrpl-17, mrpl-18, mrpl-23, mrpl-45, mrpl-47, mrps-16, mrps-17,
mrps-25, mrps-28, mrps-35, mrt-2, mtcu-2, mtm-3, mtm-9, mut-15, mys-1, nars-1, nasp-2, natc-1, nath-10, ncs-3, ndk-1, nduf-2.2, nduf-6, ndx-6, nex-4, nhl-2, nhr-13, nhr-159, nhr-167, nhr-188, nhr-189,
nhr-196, nhr-198, nhr-252, nhr-253, nhr-26, nhr-47, nhr-87, nhr-9, nmat-2, noca-1, nol-56, nol-58, nola-3, nos-3, npp-13, npp-14, npp-19, npp-20, npp-3, npp-6, npp-8, npr-18, npr-8, nrde-2, nrf-5,
nsf-1, nspf-1, ntl-11, nud-1, nuo-1, nurf-1, orc-5, osgl-1, otub-2, pabp-2, pafo-1, par-2, pash-1, pbs-1, pcaf-1, pcn-1, pde-1, pde-12, pdhk-2, pdi-6, perm-3, pfd-1, pfd-3, pfd-4, pfd-5,
pfd-6, pfs-2, phb-2, phf-14, phm-2, pig-1, pigm-1, piit-1, pinn-1, plrg-1, pole-1, pph-4.1, ppk-3, ppm-1.A, ppm-1.G, ppm-2, pqn-41, pqn-51, pqn-70, pqn-87, prp-19, prp-8, ptp-1, ptr-9, puf-9,
pus-1, rab-18, rab-5, rab-7, rabx-5, ran-5, rbc-2, rbd-1, rbf-1, rbg-3, rbm-25, rbm-7, rbr-2, rcor-1, rde-10, rde-2, rde-4, rde-8, reps-1, rfc-4, rfl-1, rheb-1, ric-3, rict-1, rme-4,
rnf-121, rnp-2, rnp-6, rom-4, rpb-11, rpl-11.2, rpl-18, rpl-18A, rpl-21, rpl-22, rpl-23, rpl-23A.2, rpl-24, rpl-29, rpl-3, rpl-31, rpl-35, rpl-36A, rpl-37A, rpl-38, rpl-41.2, rpl-5, rpl-6, rpl-7A, rpn-11,
rpn-2, rpn-9, rps-10, rps-12, rps-15, rps-17, rps-18, rps-19, rps-20, rps-21, rps-23, rps-28, rps-29, rps-3A, rps-4, rpsa-1, rsl-24D1, rsp-1, rsp-2, rsp-5, rsp-6, rsp-8, rsr-1, rsu-1, rund-1,
ruvb-2, sar-1, sas-4, sas-5, scc-2, scpl-3, sdc-2, sdha-1, sec-15, sec-24.1, sec-3, sec-61.A, sec-61.B, sec-61.G, seip-1, sel-10, serp-1.1, set-16, set-2, set-21, set-26, set-4, sftb-1, sgn-1, sgt-1,
sip-1, sir-2.1, ska-1, ska-3, skih-2, slc-25A42, slc-36.4, sli-1, sly-1, smg-8, smgl-2, smr-1, sms-2, smu-1, smu-2, snr-3, snr-4, snt-1, snt-2, snt-6, snu-66, sop-2, sor-3, sorf-1, spas-1,
spc-1, spcs-2, spcs-3, spd-1, spd-5, spe-39, spe-48, spk-1, spn-4, spp-15, spr-2, sqd-1, sra-2, srd-12, sre-23, srh-16, sri-5, srj-21, srj-22, SRP54, srpa-68, srsx-18, srsx-5, ssb-1, sti-1,
str-244, strm-1, suco-1, sup-35, sup-9, swp-1, sws-1, swsn-3, swsn-6, syd-2, syf-2, sym-3, sym-4, symk-1, syx-3, syx-5, szy-20, taf-11.3, taf-12, taf-6.2, taf-7.2, tag-124, tag-131, tag-280, tag-281,
tag-322, tag-340, tag-65, tag-72, tasp-1, tbc-14, tbcb-1, teg-1, tes-1, thoc-5, thoc-7, tiar-2, timm-23, tir-1, tmed-10, tomm-20, top-2, tps-1, trap-3, tre-1, trm-1, trm-2A, trr-1, ttc-37, ttc-7,
ttr-10, tufm-2, twf-2, twk-14, txdc-9, tyra-2, uba-2, uba-5, ubc-6, ubc-7, ubq-2, ubr-4, ubxn-2, ucr-2.1, ucr-2.2, ufd-3, uggt-1, unc-115, unc-16, unc-27, unc-37, unc-5, unc-85, uri-1, urm-1,
usp-39, vars-1, vbh-1, vem-1, vha-8, vha-9, vig-1, vpr-1, vps-2, vps-25, vps-32.1, vps-37, vps-4, vps-45, vps-60, wapl-1, wee-1.3, wip-1, wrb-1, wrm-1, Y74C10AM.1, zfh-2, zfp-1, zfp-3, zip-4,
zipt-9, ztf-7
